Organism: Mus musculus
Source: Alliance of Genome Resources disease annotations
Evidence codes: IEA electronic annotation; TAS traceable author statement

Associated genes (7):
- Ercc2 (excision repair cross-complementing rodent repair deficiency, complementation group 2): implicated via orthology, IEA based on RAD3 (Sce), Xpd (Dme)
- Ercc3 (excision repair cross-complementing rodent repair deficiency, complementation group 3): implicated via orthology, IEA based on SSL2 (Sce), hay (Dme)
- Ercc4 (excision repair cross-complementing rodent repair deficiency, complementation group 4): implicated via orthology, IEA based on xpf-1 (Cel)
- Ercc5 (excision repair cross-complementing rodent repair deficiency, complementation group 5): implicated via orthology, IEA based on RAD2 (Sce)
- Ercc6 (excision repair cross-complementing rodent repair deficiency, complementation group 6): implicated, TAS (Ercc6<tm1Gvh>) PMID:9150142; TAS (Ercc6<tm1Gvh>) PMID:25762674 | implicated via orthology, IEA based on ERCC6 (Hsa), csb-1 (Cel), ercc6 (Dre)
- Ercc8 (excision repaiross-complementing rodent repair deficiency, complementation group 8): implicated via orthology, IEA based on ERCC8 (Hsa), csa-1 (Cel) | implicated, TAS (Ercc8<tm1Jhjh>) PMID:25762674; TAS (Ercc8<tm1Jhjh>) PMID:12509261
- Polr2a (polymerase (RNA) II (DNA directed) polypeptide A): implicated via orthology, IEA based on RPO21 (Sce)

Further genes annotated to more specific terms (1):
- Ercc1 (excision repair cross-complementing rodent repair deficiency, complementation group 1)

Disease: Cockayne syndrome
A syndrome that is characterized by an abnormally small head size (microcephaly), a failure to gain weight and grow at the expected rate (failure to thrive) leading to very short stature, and delayed development.
Identifier: DOID:2962
Synonyms: Cockayne's syndrome; Dwarfism-Retinal Atrophy-Deafness Syndrome; Neill-Dingwall syndrome; Progeria Like Syndrome; Progeria-Like Syndromes; progeroid nanism
Parent terms: is a autosomal recessive disease; is a syndrome; is a Nervous System Heredodegenerative Disorders; is a Multiple Abnormalities; is a Dwarfism
Child terms with annotated genes: XFE progeroid syndrome (2); Cockayne syndrome A (1); Cockayne syndrome B (1); cerebrooculofacioskeletal syndrome (4)
